Jun (Jun proto-oncogene, AP-1 transcription factor subunit)
Rattus norvegicus, TransmiR v3, ChIP-seq

Level 1: binding at a predicted promoter (32):
rno-mir-103-1, rno-mir-106b, rno-mir-1193, rno-mir-122, rno-mir-143, rno-mir-145, rno-mir-219a-1, rno-mir-22, rno-mir-25, rno-mir-299b, rno-mir-3084a-2, rno-mir-3084a-4, rno-mir-30c-1, rno-mir-30e, rno-mir-320, rno-mir-323, rno-mir-329, rno-mir-345, rno-mir-350-2, rno-mir-3566, rno-mir-3574, rno-mir-3579, rno-mir-375, rno-mir-380, rno-mir-494,
rno-mir-582, rno-mir-6326, rno-mir-6334, rno-mir-674, rno-mir-679, rno-mir-758, rno-mir-93

Level 2: binding at a promoter supported by high-throughput data (14):
- rno-mir-153
- rno-mir-1956
- rno-mir-207
- rno-mir-21
- rno-mir-210
- rno-mir-26b
- rno-mir-28
- rno-mir-3064
- rno-mir-33
- rno-mir-3568
- rno-mir-598-1
- rno-mir-598-2
- rno-mir-664-2
- rno-mir-702
